Cyclic nucleotide-gated channel alpha-2 (CNGA2)
Therapeutic Target Database, clinical trial target

Gene: CNGA2
Synonyms: Cyclic nucleotide-gated olfactory channel; Cyclic nucleotide-gated cation channel 2; CNG2; CNG-2; CNG channel alpha-2; CNCG2; CNCA1; CNCA
Function: Odorant signal transduction is probably mediated by a G-protein coupled cascade using cAMP as second messenger. The olfactory channel can be shown to be activated by cyclic nucleotides which leads to a depolarization of olfactory sensory neurons.

Drugs by highest clinical status
Clinical trial: dequalinium (blocker (channel blocker))
Investigative: all-trans-retinal (inhibitor (gating inhibitor)); PIP3 (inhibitor (gating inhibitor)); L-(cis)-diltiazem (blocker (channel blocker))
